# alpha-2A adrenergic receptor binding

Organism: Sus scrofa
Source: Gene Ontology annotations
Aspect: molecular function
Evidence codes: IBA biological aspect of ancestor; IEA electronic annotation

Binding to an alpha-2A adrenergic receptor.

Genes annotated directly (4):
- ADRA2C (adrenoceptor alpha 2C): enables, IEA
- ADRB1 (adrenoceptor beta 1): enables, IEA
- APLP1 (amyloid beta precursor like protein 1): enables, IBA; IEA
- UCHL1 (ubiquitin C-terminal hydrolase L1): enables, IEA

Identifier: GO:0031694
Parent terms: is a adrenergic receptor binding
